# Ras

Organism: Saccharomyces cerevisiae
Source: YeastEnrichr library Pfam Domains 2019
Set type: genes whose proteins contain a domain or belong to a family

Genes (25):
- CDC42 (Rho family GTPase CDC42)
- GEM1 (ERMES complex Ca(2+)-binding regulatory GTPase GEM1)
- GSP1 (Ran GTPase GSP1)
- GSP2 (Ran GTPase GSP2)
- RAS1 (Ras family GTPase RAS1)
- RAS2 (Ras family GTPase RAS2)
- RHB1 (putative GTPase RHB1)
- RHO1 (Rho family GTPase RHO1)
- RHO2 (Rho family GTPase RHO2)
- RHO3 (Rho family GTPase RHO3)
- RHO4 (Rho family GTPase RHO4)
- RHO5 (Rho family GTPase RHO5)
- RSR1 (Ras family GTPase RSR1)
- SEC4 (Rab family GTPase SEC4)
- TEM1 (Ras family GTPase TEM1)
- VPS21 (Rab family GTPase VPS21)
- YPT1 (Rab family GTPase YPT1)
- YPT10 (Rab family GTPase YPT10)
- YPT11 (Rab family GTPase YPT11)
- YPT31 (Rab family GTPase YPT31)
- YPT32 (Rab family GTPase YPT32)
- YPT52 (Rab family GTPase YPT52)
- YPT53 (Rab family GTPase YPT53)
- YPT6 (Rab family GTPase YPT6)
- YPT7 (Rab family GTPase YPT7)
